Early-stage lung adenocarcinoma
Homo sapiens, miEAA, MNDR precursor

microRNAs (2):
- hsa-mir-34b
- hsa-mir-34c
